# GOBP_TARGET_DIRECTED_MIRNA_DEGRADATION

Organism: Mus musculus
Source: MSigDB 2026.2.Mm, GO biological process

target-directed miRNA degradation

Members (5):
- Tent2 (terminal nucleotidyltransferase 2)
- Elob (elongin B)
- Elobl (elongin B-like)
- Eloc (elongin C)
- Zswim8 (zinc finger SWIM-type containing 8)

Exact source: GO:0140958
